# autoimmune polyendocrine syndrome

Organism: Homo sapiens
Source: DISEASES (Jensen lab), knowledge channel; confidence from 1 to 5

An autoimmune disease of endocrine system characterized by abnormal functioning of the immune system that causes auto-reactivity against endocrine organs.

Genes annotated directly (1):
- AIRE (autoimmune regulator): confidence 5, MedlinePlus

Identifier: DOID:14040
Synonyms: AIRE deficiencies; AIRE deficiency; APECED; autoimmune polyendocrinopathies; autoimmune polyendocrinopathy; autoimmune polyendocrinopathy, candidiasis, ectodermal dystrophy
Parent terms: is a autoimmune disease of endocrine system
Child terms with annotated genes: autoimmune polyendocrine syndrome type 1 (1)
